Organism: Homo sapiens
Source: Enrichr library Rummagene transcription factors
Set type: gene sets mined from supplementary tables of open-access papers
Resource: https://rummagene.com/

Genes (36):
AACS, ABCA1, ABCB4, ADARB2, ADNP, ANXA5, ARMC8, BBS7, CNOT10, DNAJC18, EXD2, FABP1, FANCD2OS, FANCG, FBXW7, GALM, GSDMC, INTS13, KDSR, KHDC4, KLHL11, KLK13, LMTK1, MAPK3, MYL4,
PIGL, PSMD8, RBBP5, RND2, RPE, RPEL1, SEMA4G, SLC25A32, STX6, TIGAR, TIMP3

Gene set: PMC3470785-NIHMS377161-supplement-3.pdf-129-IRX5 IRX5
Study: PMC3470785
